RP1-170O19.20
Homo sapiens, miEAA, NPInter mature

microRNAs (40):
- hsa-miR-9-5p
- hsa-miR-365a-3p
- hsa-miR-873-5p
- hsa-miR-133a-3p
- hsa-miR-199b-3p
- hsa-miR-4458
- hsa-miR-98-5p
- hsa-miR-133b
- hsa-miR-330-3p
- hsa-miR-744-3p
- hsa-miR-4465
- hsa-miR-4500
- hsa-miR-3129-5p
- hsa-miR-26a-2-3p
- hsa-miR-26b-3p
- hsa-miR-138-2-3p
- hsa-miR-25-3p
- hsa-miR-196a-3p
- hsa-miR-363-3p
- hsa-miR-145-3p
- hsa-miR-103a-2-5p
- hsa-miR-216a-3p
- hsa-miR-92b-3p
- hsa-miR-367-3p
- hsa-miR-326
- hsa-miR-218-1-3p
- hsa-miR-365b-3p
- hsa-miR-3681-3p
- hsa-miR-196b-3p
- hsa-miR-1298-5p
- hsa-miR-92a-1-5p
- hsa-miR-199a-3p
- hsa-miR-1297
- hsa-miR-300
- hsa-miR-328-3p
- hsa-miR-182-3p
- hsa-miR-140-3p
- hsa-miR-381-3p
- hsa-miR-32-3p
- hsa-miR-128-3p
